Gene set: slc22a16
Organism: Homo sapiens
Source: Harmonizome dataset GeneRIF Biological Term Annotations
Set type: biological term
Association: gene-biological term associations from literature-supported statements describing functions of genes
Measurement: association by literature curation
solute carrier family 22 (organic cation/carnitine transporter), member 16. This gene encodes a member of the organic zwitterion transporter protein family which transports carnitine. The encoded protein has also been shown to transport anticancer drugs like bleomycin (PMID: 20037140) successful treatment has been correlated with the level of activity of this transporter in tumor cells. [provided by RefSeq, Dec 2011] (NCBI Entrez Gene Database, 85413)

Genes (3):
ABCB1, CYP2B6, SLC22A16
